decreased protein localization to shmoo tip membrane, with protein mislocalized to endoplasmic reticulum
Schizosaccharomyces pombe, PomBase single-locus phenotype annotations

A cell phenotype in which the localization of a protein to the plasma membrane at the tip of a shmoo, or mating projection, is decreased, and some of the protein is present in the endoplasmic reticulum instead.

Identifier: FYPO:0006588
Synonyms: decreased protein localisation to mating projection tip membrane, with protein mislocalised to endoplasmic reticulum; decreased protein localization to mating projection tip membrane, with protein mislocalized to endoplasmic reticulum; decreased protein localization to plasma membrane at shmoo tip, with protein mislocalized to endoplasmic reticulum; decreased protein localization to shmoo membrane fusion domain, with protein mislocalized to endoplasmic reticulum; decreased protein localization to shmoo tip membrane, with protein mislocalized to ER
Parent terms: is a decreased protein localization to shmoo tip membrane; is a protein mislocalized to endoplasmic reticulum

Genes whose perturbation gives this phenotype (1):
- dni1 (tetraspan protein, claudin Dni1): dni1-C58S (amino_acid_mutation, Not assayed or wild type, microscopy) PMID:29134248; dni1-C68S (amino_acid_mutation, Not assayed or wild type, microscopy) PMID:29134248; dni1-deltaCT (partial_amino_acid_deletion, Not assayed or wild type, microscopy) PMID:29134248; 2 more
